Organism: Mus musculus
Source: MSigDB 2026.2.Mm, Mammalian Phenotype Ontology

Members (7):
4933427D14Rik Cc2d2a Ccp110 Cep152 Cep164 Ppp1r35 Tctn3

Gene list: MP_DECREASED_EMBRYONIC_NEUROEPITHELIUM_PRIMARY_CILIUM_NUMBER
reduced number of the primary non-motile microtubule-based structures of the embryonic neuroepithelium which are typically short and straight, project apically into the neural tube lumen, and play an essential role in Sonic hedgehog (Shh) signalling and neural tube patterning
Exact source: MP:0013214
